Disease: peroxisome biogenesis disorder 14B
Species: Rattus norvegicus
Database: Alliance of Genome Resources disease annotations
Description: A peroxisome biogenesis disorder that is characterized clinically by mild intellectual disability, congenital cataracts, progressive hearing loss, and polyneuropathy and that has material basis in homozygous mutation in the PEX11B gene on chromosome 1q21.
Identifier: DOID:0081274
Synonyms: PEX11B-RELATED CONDITION; PEX14B
Parent terms: is a autosomal recessive disease; is a Peroxisome Biogenesis Disorder, Complementation Group 14
Evidence codes: IEA electronic annotation

Associated genes (1):
- Pex11b (peroxisomal biogenesis factor 11 beta): implicated via orthology, IEA based on PEX11B (Hsa)
